Organism: Homo sapiens
Source: DisGeNET, all sources
Class: Diagnostic Procedure

Score 0.1 to 0.3 (17):
CLCN5, ITGA3, MUC1, MYO1E, NPHP1, NPHS1, REN, UMOD, NPHP3, CEP83, NUP133, NUP107, XPNPEP3, VPS33A, GLIS2, TMEM67, NPHP4

Disease: Tubular Atrophy Assessment
UMLS: C4521759
